Compound: Tubastatin-A
Species: Homo sapiens
Database: Probes & Drugs

Targets (12):
- HDAC1 (histone deacetylase 1): inhibitor; biochemical pActivity 4.86; cellular pActivity 5.72
- HDAC10 (histone deacetylase 10): biochemical pActivity 5.0
- HDAC11 (histone deacetylase 11): biochemical pActivity 5.0
- HDAC2 (histone deacetylase 2): biochemical pActivity 5.41; cellular pActivity 5.24
- HDAC3 (histone deacetylase 3): biochemical pActivity 5.6; cellular pActivity 5.65
- HDAC4 (histone deacetylase 4): biochemical pActivity 5.43; cellular pActivity 5.27
- HDAC5 (histone deacetylase 5): biochemical pActivity 5.64
- HDAC6 (histone deacetylase 6): inhibitor; biochemical pActivity 7.85; cellular pActivity 7.72
- HDAC7 (histone deacetylase 7): biochemical pActivity 6.18
- HDAC8 (histone deacetylase 8): inhibitor; biochemical pActivity 6.09; cellular pActivity 6.04
- HDAC9 (histone deacetylase 9): biochemical pActivity 6.02
- NCOR2 (nuclear receptor corepressor 2): biochemical pActivity 5.6; cellular pActivity 5.65
